Organism: Mus musculus
Source: DoRothEA, low-confidence levels D and E
Confidence scale: A (highest, curated) to E (lowest, predicted from motifs or co-expression)

Confidence E, positive mode of regulation (398):
Tacc2, Gprc5a, Pcdhb18, Ocln, Naga, Tmem205, Asb18, Setdb2, Sec14l1, Guca1a, Xlr5b, Npr1, Psmb6, Tmem273, Atxn2, Xlr5c, Rph3a, Ddc, Tmem72, Pik3ip1, Kif1a, Glra3, Il21r, Ccdc18, Slc6a2,
Ccr8, Or8h8, Atraid, Rab27a, Adk, Tjp3, Ripk3, Clip4, Ccser2, Pglyrp1, Hadha, Tnip1, Pou2af1, Serpinb1a, Fzr1, Lta4h, Or1b1, Thoc2, Taar8c, Impa2, Sorbs2, Atp6ap2, Slc11a1, Fnip1, Zhx3,
Tcta, Crnn, Itgb4, Or8h9, Lrrc75a, Cfap298, Mpv17l, Mark2, Fgf10, Suclg2, Dedd, Borcs8, Vrk3, Spink14, Apip, Trip10, Prlr, Rcan3, Dazl, Tnfrsf8, Ddx27, Kcnk6, Cul9, Ocrl, Itpripl1,
Topors, Dym, Bcap29, 4932415D10Rik, Ksr1, Nlgn1, Etfbkmt, Cdhr5, Cep162, Rbpms2, Cystm1, Inmt, Zfp202, Trappc9, Jdp2, Arg1, Sult5a1, Pax6, Nkrf, Kif4, Or10a2, Trim7, Usp4, Macf1, Adamts12,
Slc6a9, Nup133, Polr2j, Zfp704, Exoc6b, Mesp1, Lta, Tmem268, Stk3, Tnpo3, Patj, Ttc21a, Zfp74, Wdr35, Psd4, Krit1, Clec3b, Prkcsh, Ackr3, Nmi, Ube3d, Tmem164, Synrg, Smyd3, Cep89,
1700113H08Rik, Add3, Psmc1, Cyba, Fmn2, Pttg1ip, Rtkn2, Lrig1, Trappc12, Serpinb1c, Or8h7, Ppm1j, Acot11, Il1a, Gnb5, Iapp, Tnfrsf13c, Rnf8, Cntrl, Pgam1, Oc90, Tbcb, Lag3, B3galt5, Trim39,
Adcy1, Zfp661, Or10a5, Fgf11, Gpr137, Serpinb1b, B4galnt3, Csad, Fhip1a, AI467606, Stard8, Clec9a, Adgrd1, Adcyap1r1, Kirrel1, Keap1, Gzmk, Septin9, Hepacam, Snupn, Pomc, Naaa, Zfyve9, Csmd3, Cep350,
Emc10, Lsm10, CK137956, Otogl, Zfp65, Dmac2l, Acsl1, Tie1, Cpne4, Pdcd11, Lypd2, Sntb2, Gask1a, Ddah1, Edar, Astn2, Cabp5, Ghr, Gramd1b, Spaca3, Eddm3b, Atp10d, Mettl15, Ndufaf2, Rabl2,
Fam107a, Akna, Samd3, Defb30, Vwa3a, Timmdc1, Psmb7, Sash3, Slc25a24, Foxb1, Enho, Has3, Celf4, Syne2, Efhb, Csn1s1, Nek2, Clk2, Grhl3, P2ry1, Ccnl1, Cep192, Chi3l1, Ttll2, Nfatc4,
Rflna, Strbp, Cacna2d4, Rasal1, Tbccd1, Akp3, Rgs6, Abhd12b, Cxcr5, Sult3a2, Egfl7, Dgat2, Ceacam15, Rab11fip5, Hectd4, Dennd2b, Plxnb1, Mrpl46, Hivep1, Atm, Btbd3, Itprip, Kel, Nedd4l, Taar8a,
Ndufa2, Krtap5-2, Slamf7, Ddx11, Pik3c2a, Cd300e, Or8h10, Slc23a2, Rbbp5, Fam131c, P2ry2, Igsf3, Tanc1, Tsc1, Cldn18, Epha10, Thnsl2, Apba3, Tubgcp4, Il19, Gdf1, Rpl32, Olfr403, Mms22l, Klhl12,
Trpv3, Adgrl2, Galnt10, Eif3f, Rap1gap2, Mterf2, Nanos3, Hoxd11, Alppl2, Dll3, Rapgef6, Krtap3-2, Slc39a8, Axdnd1, Pigv, Rbm15b, Dpysl3, Rreb1, Cc2d1a, Grb10, Ppp6r2, Dhx16, Cyp1a2, Triobp, Col3a1,
Cab39l, Gria1, Zfp692, Elk3, Bend6, Gnl1, Il7r, Thoc5, Zmym1, Sarm1, Magi3, Ptafr, Arhgap27, Sult3a1, Cers1, Prag1, Adamts17, Entpd3, Bsnd, Urgcp, Taar8b, Paqr5, Elmo1, Apbb2, Alpi,
Nol12, Tmcc2, Xlr5a, Prkcz, Zfp185, Taf1, Slc25a27, Samm50, Chrng, Actr2, Stk17b, Ankrd66, Rbm24, Dusp19, Bad, Scgb3a2, Ddx49, Crocc, Odad3, Rab11fip4, Myo1b, Spindoc, Fgf4, Snorc, Osbp2,
A130010J15Rik, Jagn1, Proser2, Arf2, Ebf1, Gp6, Bicral, Irak3, Arvcf, Cst11, Susd5, Rgs5, Syt9, Stoml2, Rbm28, Katnbl1, Cacng7, Ceacam9, Pabpn1l, Dcakd, Lrrc20, Otulin, Nap1l5, Tubd1, Pkp4,
Krtap3-3, Gjd3, Hoxa3, Smim12, Scgb2a2, Cdhr2, Mustn1, Cbs, Tmco6, Txndc9, Tppp3, Mecp2, Stat1, Ppp1r3a, Olfr43, Ppp5c, Siglec1, Uxs1, Csmd2, Spire1, Fyn, Dgkd, Trp73

Transcription factor: Tbx20 (T-box 20)
